Organism: Homo sapiens
Source: DSigDB
Evidence: PubChem bioassay activity

Targets (1):
- ABCB1 (ATP binding cassette subfamily B member 1)

Compound: midecamycin
